Organism: Drosophila melanogaster
Source: Gene Ontology annotations
Aspect: biological process
Evidence codes: IBA biological aspect of ancestor; IDA direct assay; IGI genetic interaction; IMP mutant phenotype

Genes annotated directly (6):
- Aven (Apoptosis and caspase activation inhibitor): involved in, IDA PMID:21368576; IBA
- Xpd (Xeroderma pigmentosum D): involved in, IDA PMID:12853965
- Z600 (Z600): involved in, IMP PMID:17431409
- Wee1 (Wee1 kinase): involved in, IGI with UniProtKB:P07527 PMID:8573790
- mir-252 (mir-252 stem loop): involved in, IMP PMID:29543534
- Myt1 (Myt1): involved in, IBA

Further genes annotated to more specific terms (20):
- Cdc7 (Cdc7 kinase)
- Cdk1 (Cyclin-dependent kinase 1)
- CG11839 (uncharacterized protein)
- CG15602 (uncharacterized protein)
- CG43295 (uncharacterized protein)
- CG5181 (uncharacterized protein)
- chif (chiffon)
- Claspin (claspin)
- Dsor1 (Downstream of raf1)
- grp (grapes)
- Hus1-like (Hus1-like)
- l(2)dtl (lethal-(2)-denticleless)
- mei-41 (meiotic 41)
- mre11 (meiotic recombination 11)
- mus101 (mutagen-sensitive 101)
- mus304 (mutagen-sensitive 304)
- nbs (nbs)
- Rad17 (Rad17)
- Tctp (Translationally controlled tumor protein)
- tefu (telomere fusion)

GO term: negative regulation of G2/M transition of mitotic cell cycle
Any signaling pathway that decreases or inhibits the activity of a cell cycle cyclin-dependent protein kinase to modulate the switch from G2 phase to M phase of the mitotic cell cycle.
Identifier: GO:0010972
Synonyms: negative regulation of mitotic entry
Parent terms: is a regulation of G2/M transition of mitotic cell cycle; is a negative regulation of mitotic cell cycle phase transition; is a negative regulation of cell cycle G2/M phase transition
Regulates: negatively regulates G2/M transition of mitotic cell cycle
Child terms with annotated genes: mitotic G2/M transition checkpoint (19); mitotic cytokinesis checkpoint signaling (1)
